Organism: Mus musculus
Source: Alliance of Genome Resources disease annotations
Evidence codes: IEA electronic annotation; TAS traceable author statement

Associated genes (2):
- Fktn (fukutin): implicated, TAS (Fktn<tm1Kcam>) PMID:22922256; TAS (Fktn<tm1Ttd>) PMID:15837576 | marker via orthology, IEA based on FKTN (Hsa)
- Dag1 (dystroglycan 1): marker via orthology, IEA based on DAG1 (Hsa)

Disease: Fukuyama congenital muscular dystrophy
A congenital muscular dystrophy-dystroglycanopathy type A that is characterized by muscle weakness, failure to thrive, severe intellectual and developmental disability, impaired vision and cardiac abnormalities and has material basis in mutation in the FKTN gene that produces the fukutin protein.
Identifier: DOID:0050559
Synonyms: FCMD; Fukuyama CMD; Fukuyama muscular dystrophy; Fukuyama Syndrome; Fukuyama type cerebromuscular dystrophy; Fukuyama type congenital muscular dystrophy
Parent terms: is a congenital muscular dystrophy-dystroglycanopathy type A
